# cyclin-dependent protein kinase activating kinase holoenzyme complex

Organism: Homo sapiens
Source: Enrichr library Jensen COMPARTMENTS
Set type: proteins located in a subcellular compartment
Resource: http://compartments.jensenlab.org/

Genes (55):
XPA GTF2E1 RN7SK ERCC3 CYP27A1 CCNH KLF9 CDK8 CDKN2C CDKN1A PRPH2 LIG1 MNAT1 CDK4 CCNC TP53 RARS1 DNAJB7 MGP GTF2H4 TSLIG1 CDK7 RAD23B WEE1 CCNB1
CDC25A SLC24A1 NEK8 CDK2 HEXIM1 MTA1 RB1 VHL ERCC4 CDKN1B TECR SLC24A2 GTF2H5 PHGDH ERCC5 CCND3 KIF2C DCSTAMP NT5M CDK9 TGFB1I1 PRKG1 CDKN1C RARG VASP
ERCC2 ERCC6 GTF2H1 XK PRKAR2B
